# African trypanosomiasis

Organism: Mus musculus
Source: Enrichr library KEGG 2019 Mouse
Set type: genes taking part in a curated pathway
Resource: https://www.kegg.jp/

Genes (39):
- Fasl (Fas ligand)
- Ido2 (indoleamine 2,3-dioxygenase 2)
- Hbb-bs (hemoglobin, beta adult s chain)
- Lama4 (laminin, alpha 4)
- Tnf (tumor necrosis factor)
- Tlr9 (toll-like receptor 9)
- Kng2 (kininogen 2)
- Gnaq (guanine nucleotide binding protein, alpha q polypeptide)
- Sele (selectin, endothelial cell)
- Plcb4 (phospholipase C, beta 4)
- Hba-a2 (hemoglobin alpha, adult chain 2)
- Fas (Fas cell surface death receptor)
- Hbb-bt (hemoglobin, beta adult t chain)
- Il6 (interleukin 6)
- Icam1 (intercellular adhesion molecule 1)
- Myd88 (myeloid differentiation primary response gene 88)
- Il12b (interleukin 12b)
- LOC641025 (Ig heavy chain Mem5-like)
- Il1b (interleukin 1 beta)
- Thop1 (thimet oligopeptidase 1)
- Apoa1 (apolipoprotein A-I)
- F2rl1 (F2R like trypsin receptor 1)
- Hbb-b2 (hemoglobin, beta adult minor chain)
- Kng1 (kininogen 1)
- Vcam1 (vascular cell adhesion molecule 1)
- Ifng (interferon gamma)
- Plcb3 (phospholipase C, beta 3)
- Il18 (interleukin 18)
- Prkcb (protein kinase C, beta)
- Ido1 (indoleamine 2,3-dioxygenase 1)
- Plcb2 (phospholipase C, beta 2)
- Prkcg (protein kinase C, gamma)
- Hba-a1 (hemoglobin alpha, adult chain 1)
- Il10 (interleukin 10)
- Nppa (natriuretic peptide type A)
- Plcb1 (phospholipase C, beta 1)
- Il12a (interleukin 12a)
- Prkca (protein kinase C, alpha)
- Hbb-b1 (hemoglobin, beta adult major chain)
